primary ovarian insufficiency 16
Caenorhabditis elegans, Alliance of Genome Resources disease annotations

A primary ovarian insufficiency that is characterized by onset of amenorrhea early in the fourth decade of life, accompanied by elevated follicle-stimulating hormone levels and low estradiol levels and that has material basis in heterozygous mutation in the BNC1 gene on chromosome 15q25.

Identifier: DOID:0080873
Synonyms: genetic non-acquired premature ovarian failure; POF16; premature ovarian failure 16
Parent terms: is a autosomal dominant disease; is a primary ovarian insufficiency
Evidence codes: IEA electronic annotation

Associated genes (1):
- bnc-1 (Basonuclin zinc finger protein homolog): implicated via orthology, IEA based on Bnc1 (Mmu)
